Curated Gene Ontology annotations of one organism
Evidence codes: ISS sequence or structural similarity

8-amino-7-oxononanoate synthase activity (molecular function, GO:0008710)
- BPUM_1604 (8-amino-7-oxononanoate synthase): enables, ISS

L-serine O-acetyltransferase activity (molecular function, GO:0009001)
- cysE (Serine acetyltransferase): enables, ISS

glycine C-acetyltransferase activity (molecular function, GO:0008890)
- BPUM_1604: enables, ISS

pyridoxal phosphate binding (molecular function, GO:0030170)
- BPUM_1604: enables, ISS

cytoplasm (cellular component, GO:0005737)
- rbgA (Ribosome biogenesis GTPase A): located in, ISS
- cysE: located in, ISS

biotin biosynthetic process (biological process, GO:0009102)
- BPUM_1604: involved in, ISS

Organism: Bacillus pumilus SAFR-032
